Organism: Mus musculus
Source: Alliance of Genome Resources curated wild-type expression
Aspect: anatomical structure

Genes expressed here (36):
- Adamts18 (ADAM metallopeptidase with thrombospondin type 1 motif 18): (TS17, RNA in situ) PMID:27638769; (TS19, RNA in situ) PMID:27638769
- Capn3 (calpain 3): (TS19, immunohistochemistry) PMID:12634108
- Ccnd1 (cyclin D1): (TS20, immunohistochemistry) PMID:23624311
- Cryaa (crystallin, alpha A): (TS20, RNA in situ) PMID:29959226
- Cryba1 (crystallin, beta A1): (TS20, RNA in situ) PMID:29959226
- Cryg (crystallin gamma complex): (TS20, immunohistochemistry) PMID:20413611
- Cryga (crystallin, gamma A): (TS20, RNA in situ) PMID:29959226
- Dach1 (dachshund family transcription factor 1): (TS20, immunohistochemistry) PMID:11543628
- Elavl3 (ELAV like RNA binding protein 3): (TS17, immunohistochemistry) PMID:19544586; (TS20, immunohistochemistry) PMID:19544586
- Elavl4 (ELAV like RNA binding protein 4): (TS20, immunohistochemistry) PMID:19544586; (TS17, immunohistochemistry) PMID:19544586
- Fn1 (fibronectin 1): (TS17, immunohistochemistry) PMID:10716744; (TS16, immunohistochemistry) PMID:10716744; 1 more
- Gpc6 (glypican 6): (TS21, RNA in situ) PMID:10480909
- Hspb1 (heat shock protein family B (small) member 1): (TS20, immunohistochemistry) PMID:32420594
- Hspg2 (perlecan (heparan sulfate proteoglycan 2)): (TS18, immunohistochemistry) PMID:10716744; (TS17, immunohistochemistry) PMID:10716744; 1 more
- Jag1 (jagged 1): (TS20, immunohistochemistry) PMID:19191219
- Lsamp (limbic system-associated membrane protein): (TS20, RNA in situ) PMID:39349721
- Maf (MAF bZIP transcription factor): (TS16, RNA in situ) PMID:10383433; (TS15, RNA in situ) PMID:10383433; 2 more
- Mir206 (microRNA 206): (TS20, RNA in situ) PMID:27471470
- Mir27b (microRNA 27b): (TS20, RNA in situ) PMID:27471470
- Mmp17 (matrix metallopeptidase 17): (TS20, knock-in reporter) PMID:28926609
- Mustn1 (musculoskeletal, embryonic nuclear protein 1): (TS19, RNA in situ) PMID:19410023
- Nid1 (nidogen 1): (TS16, immunohistochemistry) PMID:10716744; (TS17, immunohistochemistry) PMID:10716744; 1 more
- Nr2c2 (nuclear receptor subfamily 2, group C, member 2): (TS18, RNA in situ) PMID:9694834
- Pax6 (paired box 6): (TS20, immunohistochemistry) PMID:20413611; (TS20, immunohistochemistry) PMID:23624311; 2 more
- Piezo1 (piezo-type mechanosensitive ion channel component 1): (TS18, immunohistochemistry) PMID:42628829
- Piezo2 (piezo-type mechanosensitive ion channel component 2): (TS18, immunohistochemistry) PMID:42628829
- Rara (retinoic acid receptor, alpha): (TS20, RNA in situ) PMID:9240560
- Rb1 (RB transcriptional corepressor 1): (TS17, RNA in situ) PMID:9150384; (TS19, RNA in situ) PMID:9150384
- Serpinf1 (serine (or cysteine) peptidase inhibitor, clade F, member 1): (TS17, immunohistochemistry) PMID:31028961
- Sfrp2 (secreted frizzled-related protein 2): (TS20, RNA in situ) PMID:23624311
- Sirt1 (sirtuin 1): (TS19, immunohistochemistry) PMID:21054562
- Slc19a1 (solute carrier family 19 (folate transporter), member 1): (TS16, immunohistochemistry) PMID:12887734
- Slc24a4 (solute carrier family 24 (sodium/potassium/calcium exchanger), member 4): (TS20, RNA in situ) PMID:29128492
- Sox8 (SRY (sex determining region Y)-box 8): (TS20, knock-in reporter) PMID:19638316
- Trpv1 (transient receptor potential cation channel, subfamily V, member 1): (TS16, immunohistochemistry) PMID:31229503
- Trpv4 (transient receptor potential cation channel, subfamily V, member 4): (TS16, immunohistochemistry) PMID:31229503

Further genes annotated to more specific terms (300):
Gad2, Lck, Nsun4, Fstl1, P3h2, Nsun7, Hes5, Rora, Nedd1, Wnt7a, Ccnt2, Plxna1, Etv1, Atf4, Gask1b, Pcna, Sema6a, Dkk1, Meis2, Eaf2, Slc7a8, Mdk, Caprin2, Nf2, Smarcad1,
Olfml3, Fam161a, Lix1, Ptch1, Rac1, B3gnt5, Sumo2, Igf2bp1, Lama1, Tubg2, Bsg, Patj, Slc32a1, Sall2, Stra6, Runx1, Sorbs1, Or52e19b, Cul5, Pofut2, D16Ertd472e, Gja8, Acvr1, Nsun6, Nsun5,
Slit2, Arnt, Tle3, Kmt2c, Fras1, Tubg1, Hspa8, Etv5, Igf2, Sumo3, Nfat5, Foxe3, Tob1, Mafb, Sipa1l3, Rap1a, Pitx3, Fzd8, Palm, Plagl2, Hectd1, Foxj3, Edn1, Cdkn1c, Plpp3,
Bcl9l, Id2, Foxf1, Cdkn1b, Sgo1, Hs6st2, Glis3, Dtna, Cdh2, Rala, Lef1, Nsun3, Atf6, Adamts9, Bambi, Notch2, Foxd3, Alk, Rmdn3, Gabrb3, Dkk2, Dach2, Id1, Mfn2, Ypel2,
Plat, Gpr161, Etl4, Cdc42, Wnt5a, Aimp1, Smad1, Gzf1, Cradd, Gli2, Tfap2a, Spry2, Slc16a1, Dlg1, Bmpr2, mt-Co3, Pals1, Usp8, Ric8a, H19, Itga2, Nsun2, Sfrp1, Dcp2, Col4a2,
P3h3, Itga6, Birc7, Gas1, Fzd1, Sox2, Ate1, Shroom3, Sdc1, Nrp1, Dag1, mt-Atp6, Gtf2ird1, Aldh1a3, Pdgfra, Sap30, Sumo1, Foxo1, Dicer1, Prickle1, Sema3a, Slc6a13, Zbtb8b, Rap1b, Bcl9,
Cnn3, Fzd10, Elovl4, Fzd3, Col2a1, Xbp1, Rbp1, Hspd1, Id3, Caprin1, Thbs1, Wnt7b, Plxdc2, Map3k5, Maob, Ctnnd1, Ctsd, Etv4, Chd7, Msx2, Rhoa, Usp9x, Gata3, Itgb1, Fat1,
Capn10, Sapcd1, Asph, Tmod1, Fat4, Tlr7, Mycl, Npl, Jun, Mafa, Col4a1, Mir184, Meis1, Yap1, Limk1, Gad1, Lamc1, Ccnd2, Nnat, Aqp3, Ano10, Wnt2b, Zfp24, B3glct, Megf9,
Ngf, Nhs, Crygd, Tube1, Ccnb1, Ufd1, Slc6a1, Cyp26a1, Hsp90ab1, Six3, Fzd7, Arpc2, Cdh3, Bmpr1a, Rbm24, Cadm1, Snai2, Nras, Mga, Bmp7, Esrp1, Dvl1, Myg1, Pcdh15, Lamb1,
Wnt8b, Prox1, Cdh1, Mcm6, Ctnnb1, Tmem40, Sparc, Fscn1, Gli1, Mkx, Sp1, Amelx, Smad2, Wnt5b, Arid1a, Aqp5, Sil1, S1pr5, Gabbr2, Cttn, Gpc4, Sall1, Hes3, Eya1, Ralb,
Smad5, Gje1, Gja1, Tdrd7, Igfbp7, Ano3, Mip, Dkk3, Gba1, Aldh1a1, Ptprn, Daam1, Lipg, Baz2a, Gli3, Rdh5, Ep300, Mafg, Pdia2, Wnt8a, Eya3, Hspa5, Ctsb, Plag1, Slit3,
Sox1, Crim1, Hes6, Myh10, Il17rd, Dmd, Pou2f1, Crebbp, Mab21l1, Fzd4, Mycn, Neo1, Klf6, Taf10, Vit, Spred2, Hmx1, Cryab, Dlx2, Hsp90aa1, Eif2ak3, Memo1, Smad9, Nes, Stat3

Structure: lens primordium
Identifier: EMAPA:38139
Parent terms: part of eye
Child terms with annotated genes: lens placode (72); lens pit (121); lens vesicle (271)
